# neuronal action potential (GO:0019228)

Organism: Drosophila melanogaster
Source: FlyEnrichr library GO Biological Process GeneRIF Predicted zscore
Set type: genes predicted for the term from their co-expression with genes already linked to it

Genes (136):
2mit, 5-HT1A, 5-HT2B, Ace, Actbeta, Alk, alphaSnap, Aplip1, app, Appl, AstC-R1, Atpalpha, bchs, beat-Ia, boss, brp, Ca-alpha1D, Cadps, Calx, CaMKII, CarT, CASK, Cds, cmpy, comt,
Cow, cpo, cpx, csw, Dab, Dap160, dlg1, dnr1, Dop1R1, Dop1R2, DopEcR, Dscam2, eIF4EHP, EndoA, eys, Fife, FMRFaR, fred, futsch, fwe, Galphao, Galphaq, Gfrl, Ggamma1, GluClalpha,
hiw, Hr3, Hs3st-A, Hs3st-B, Ilp1, jeb, Khc-73, lap, Lar, Lgr1, List, Lrp4, mbl, mei-P26, mGluR, Mhcl, miple1, Mob2, na, NaCP60E, Nep3, Nlg2, Nlg3, Nmdar1, norpA,
Nrx-1, nSyb, nwk, Oamb, Octalpha2R, pan, Pde6, Pdp1, pHCl-1, Pka-C1, Plc21C, ps, Pur-alpha, Pvf3, qvr, Rab3, RabX4, Rbp, rdgB, Rdl, rg, Rh7, RhoGAP100F, robo3, rut,
Schip1, sdt, Sema1a, sgg, Sh, shakB, Shal, shep, shi, side, Sik2, sky, Snap25, sNPF, sns, stmA, stops, syd, Syn, Syt1, Syt4, Syx1A, Tace, tau, Ten-a,
ths, Tob, tow, toy, Tusp, tutl, unc-104, unc-13, unc79, unc80, wit
